GSK3B (glycogen synthase kinase 3 beta)
Homo sapiens, KEA3, STRING.bind library

Content: physical partners from STRING

Interacting proteins (148):
A1BG-AS1, AKAP11, AMER1, APC, APC2, APP, AXIN1, AXIN2, BCL2L12, BIRC6, BTRC, CACUL1, CACYBP, CASK, CAV1, CEBPB, CLASP2, CNTLN, CORIN, CSNK1A1, CSNK1A1L, CSNK1D, CSNK1E, CSNK1G1, CSNK1G2,
CSNK1G3, CTNNB1, CTNNBIP1, CUL1, CUL3, DISC1, DLG5, DVL1, DVL2, DVL3, DYNLL1, EGF, EPB41L3, FBXW11, FBXW7, FRAT1, FRAT2, FZD1, FZD2, FZD5, GLI1, GLI2, GLI3, GRID2IP, GSK3A,
GSKIP, IGDCC3, JUP, LGALS3, LNX1, LRP5, LRP5L, LRP6, LRRK2, MAGI3, MAPT, MUC1, MYC, NAP1L1, NAP1L4, NIN, NOTCH2, PATJ, PDZD2, PIN1, PPP1CA, PPP1CC, PPP1R2, PPP1R3A, PPP2CA,
PPP2CB, PPP2R1A, PPP2R1B, PPP2R2A, PPP2R2B, PPP2R2C, PPP2R2D, PPP2R5A, PPP2R5B, PPP2R5C, PPP2R5D, PPP2R5E, PRKACA, PRKACB, PRKACG, PRKAR1A, PRKX, PRUNE1, PSEN1, RBX1, RGS1, RGS10, RGS11, RGS12, RGS13,
RGS14, RGS16, RGS17, RGS18, RGS19, RGS2, RGS20, RGS21, RGS3, RGS4, RGS5, RGS6, RGS7, RGS8, RGS9, RNF7, RPS27A, SFRP1, SFRP5, SGK3, SIAH1, SKP1, SMO, TP63, TSC2,
UBA52, UBB, UBC, UBE2D1, UBE2D2, UBE2D3, UBE2D4, UCK1, UCK2, UCKL1, WDR64, WNT1, WNT2, WNT2B, WNT3, WNT3A, WNT4, WNT5A, WNT5B, WNT8A, WNT8B, WNT9A, WNT9B
